# nasal bone

Organism: Danio rerio
Source: ZFIN single-gene phenotypes, by affected structure or process
Aspect: zebrafish anatomy

Paired dermal bones, likened to a bone tube, positioned lateral to the supraethmoid. Nasal bones are transversed by the anterior most part of the supraorbital canals and bear one neuromast foramen in zebrafish.

Genes whose perturbation gives this phenotype (4):
- unm_t30539: (decreased size) unm_t30539<t30539> (TU) ZDB-PUB-060606-1
- unm_mh18: (morphology) unm_mh18<dmh18/dmh18> ZDB-PUB-170825-12; (morphology) unm_mh18<dmh18/+> ZDB-PUB-170825-12
- rspo3 (R-spondin 3): (increased distance frontal bone) rspo3<zf3495/zf3495> ZDB-PUB-210314-3; (increased distance dentary) rspo3<zf3495/zf3495> ZDB-PUB-210314-3
- lrp5 (low density lipoprotein receptor-related protein 5): (increased angle to mouth) lrp5<biu102/biu102> (AB) ZDB-PUB-220921-10

Identifier: ZFA:0000365
Synonyms: nasal bones
Parent terms: is a dermal bone; part of olfactory region; part of dermatocranium
